Phenotype: chemical compound accumulation: decreased (Ins-1-P-Cer-C)
Species: Saccharomyces cerevisiae S288C
Database: Saccharomyces Genome Database phenotype annotations
Parent terms: is a chemical compound accumulation: decreased

Genes whose perturbation gives this phenotype (2):
- SEC31 (Sec31p): conditional, classical genetics, reduction in the quantity of C26 inositolphosphorylceramide (IPC-C) PMID:38678780
- ARV1 (sterol homeostasis protein ARV1): null, classical genetics, levels of IPC-C ~20% that of wt PMID:18287539; null, classical genetics, permissive temperature (25°C), defect in sphingolipid synthesis PMID:32462292
